microRNA set: EGFL7
Species: Homo sapiens
Database: miEAA, NPInter mature

microRNAs (31):
hsa-miR-548w, hsa-miR-4325, hsa-miR-363-5p, hsa-miR-1181, hsa-miR-92b-3p, hsa-miR-559, hsa-miR-25-3p, hsa-miR-1470, hsa-miR-92a-1-5p, hsa-miR-1288-3p, hsa-miR-548i, hsa-miR-361-3p, hsa-miR-548j-5p, hsa-miR-597-5p, hsa-miR-548a-5p, hsa-miR-205-3p, hsa-miR-548d-3p, hsa-miR-363-3p, hsa-miR-548h-5p, hsa-miR-548c-3p, hsa-miR-573, hsa-miR-3128, hsa-miR-493-3p, hsa-miR-548b-3p, hsa-miR-2276-3p,
hsa-miR-217-5p, hsa-miR-32-3p, hsa-miR-367-3p, hsa-miR-548n, hsa-miR-205-5p, hsa-miR-214-3p
